# Down syndrome

Organism: Homo sapiens
Source: DISEASES (Jensen lab), knowledge channel; confidence from 1 to 5

A chromosomal duplication syndrome that is characterized by flat-looking facial features and weak muscle tone (hypotonia) in infancy and is caused by trisomy of all or a critical portion of chromosome 21 and is associated with intellectual disability.

Genes annotated directly (1):
- ABCA3 (ATP binding cassette subfamily A member 3): confidence 5, MedlinePlus

Genes annotated directly: confidence 3, AmyCo (6):
APOE, APP, C1QA, C1QB, C1QC, CST3

Further genes annotated to more specific terms (2):
STIM1, ORAI1

Identifier: DOID:14250
Synonyms: 47,XX,+21; 47,XY,+21; complete trisomy 21 syndrome; Down's syndrome; Down's syndrome - trisomy 21; Downs syndrome
Parent terms: is a intellectual disability; is a Trisomy; is a Multiple Abnormalities
Child terms with annotated genes: transient myeloproliferative syndrome (2)
